# GATA2 (GATA binding protein 2) (part 1 of 7)

Organism: Homo sapiens
Source: UniBind robust binding sites
Method: ChIP-seq peaks with a well-placed motif match, within 1000 bases of a transcription start site; from most of the collection's experiments

Genes with a site, most supported first (16070):
ERRFI1, SDE2, ENSG00000289341, NSUN6, AL355075.3, PTGR2, HJV, NEMF, RN7SL3, ENSG00000258653, ENSG00000289992, ORAI3, SLC1A5, PIK3CA, PIK3CA-DT, LINC02026, SMARCA5, NEK1, LATS1, LOC645967, ACOT7, LINC00339, LINC01635, ENSG00000289694, PAFAH2,
LOC107984948, ARHGDIB, CRIP1, GATA6-AS1, GNA15-DT, FAM32A, AC008622.2, NIF3L1, PPIL3, MIR648, SCFD2, GIMD1, MAST4, WWP1-AS1, ARID1A, AL512408.1, ENSG00000290006, DHCR24, ENSG00000233203, AC096536.2, SMG7, SMG7-AS1, POLR3B, BRAP, ACAD10,
MPHOSPH9, MTRFR, MIR759, VPS13C, ENSG00000259251, CYB5D1, NAA38, ENSG00000280046, SNORD118, JUP, PPP1R15A, DCTN1, FAM124B, ITSN1, CRYZL1, C3orf86P, ENSG00000229666, SLC45A4, SMARCA2, AL359636.2, ENSG00000203761, ENSG00000279430, PSMA1, ENSG00000256206, TIMM10,
RN7SKP192, TUT1, ENSG00000255508, KLC2, LOC124902694, AC026120.3, TSPAN8, LINC00426, ICAM2, AC011731.1, BSG, ENSG00000288906, LYL1, PSMC4, B3GNT8, HECW2-AS1, LOC101929698, MBNL1, PIK3R1, ERVFRD-1, DSE, TSPYL4, LINC03002, MAK16, C8orf76,
MYORG, ENSG00000289959, EBP, ENSG00000286268, ENSG00000289259, AC022509.4, RESF1, ENSG00000255760, SCAF11, ENSG00000289046, RASSF3-AS1, RASSF3, COQ5, COG6, YLPM1, INO80, AAGAB, IQCH, ANPEP, TIMP2, SMAD7, ENSG00000267751, MARCHF2, TNPO2, PDCL3,
PACSIN2, MIR1284, CPOX, ELMOD2, MEF2C, TNFAIP8, AL021918.3, CEP85L, AL355881.1, HTR5A, VPS37A, CNOT7, TMEM64, LOC124906712, SACK1A, ENSG00000287287, ALDH4A1, UBXN10, PLA2G2C, KDM1A, TEX46, EFCAB14, TAL1, PRPF38B, ENSG00000290126,
ADAR, FAM20B, IVNS1ABP, ENSG00000273004, LINC01132, SNORD3J, SFXN3, PSTK, KDM2A, VWA5A, TIGAR, PCK2, NRL, BAZ1A, CDKL1, AL359397.1, LINC02288, ADCK1, HERC1, PKM, DCAF7, ENSG00000288894, CYTH1, ENSG00000177337, ECSIT,
RASGRP3, LOC100506235, MDH1, WDPCP, RNU2-63P, LOC105374852, WDR75, ENSG00000288866, CFLAR, PROCR, CLDN14-AS1, ENSG00000289221, MGLL, HLTF, HLTF-AS1, MBNL1-AS1, SRD5A3, ENSG00000288695, ANKRD17, MIR7849, ENSG00000250346, ENSG00000253852, DST, SGK1, ENSG00000235945,
AP006545.3, AGO2, ENSG00000280303, ENSG00000289123, AL359636.1, UBE2V1P4, ENSG00000289933, GRHL3, LINC02800, AL135960.1, ENSG00000267561, GBP2, ENSG00000223745, USF1, ENSG00000289121, METTL13, ZBTB18, NCOA4, BTRC, ZBED5, ZBED5-AS1, MALAT1, CLPB, ENSG00000257221, TBX3,
OIP5-AS1, MAP1A, DHRS7B, MSI2, MIR4736, ENSG00000262001, ENSG00000236790, AGBL5, FBXO11, B3GNT2, SP5, LINC01124, ZC3H15, CFLAR-AS1, HNF4A-AS1, SAMSN1, C21orf58, BTD, CCRL2, CCR5AS, LOC124906348, ABCC5, ENSG00000249755, TMEM131L, HMGB2,
ENSG00000288728, HSD17B4, SLC36A1, TRAF3IP2, TUBE1, FAM229B, PLAGL1, ETV1, CCM2, SRPK2, DCTN6, DCTN6-DT, SDCBP, PABIR3, GNB1, ATP5IF1, ENSG00000290123, RNU5E-6P, RHEX, RNA5SP18, ENSG00000217094, AC063962.1, PRG2, POLA2, ENSG00000285816,
AP000944.6, AP001267.4, ENSG00000256237, ENSG00000276058, RPLP2P4, SH2B3, PRKAB1, RAB20, KLHL28, TOGARAM1, TP53BP1, AC100830.2, ETFA, LOC101929566, ARL6IP1, ENSG00000260342, ZNF48, MYO1C, MYH10, FAM222B, PHOSPHO1, SCPEP1, UBALD2, RPTOR, ENSG00000289764,
ZSCAN30, ZNF271P, AC011815.1, SLC14A1, TPM4, ENSG00000213904, GRWD1, AGBL5-AS1, LINC03063, CALM2, ENSG00000273269, EIF2AK3, ACTR1B, LIMS1, GPD2, STK39, WIPF1, RBM45, FTCDNL1, RRBP1, PDXK, CLDN5, RNU6-564P, AC004832.4, SS18L2,
SEC22C, ENSG00000289558, MIR5193, CLDND1, CLDND1-AS1, DNAJC13, CXCL2, ENSG00000289241, G3BP2, MRPL1, NUDT9, ERAP2, MARCHF3, ENSG00000288758, XTBD1, NUDT3, ILRUN, ENSG00000243193, ATP6V1F, RNY1, GHET1, FDFT1, AC069185.1, SNAI2, ENSG00000288761,
RUNX1T1, TRPS1, ENSG00000253258, PVT1, RPS6KA3, GPN2, LOC101926907, EFNA3, BTG2, DTL, INTS7, ENSG00000272195, TFB2M, ARHGAP12, AMPD3, CAPN1, CAPN1-AS1, ENSG00000278217, ARCN1, LOC374443, DERA, CYP27B1, APPL2, TCP11L2, MED13L,
AKAP5, SNW1, SLIRP-OT1, AL356017.1, ZG16B, ZFPM1, DLG4, USP22, GOSR1, SLFN14, SYNRG, AC243585.2, PSMD3, ENSG00000265799, ENSG00000227036, TNRC6C, AC090409.1, TIPE1, TMEM161A, ZNF566, ZNF566-AS1, LOC124904731, SEPTIN7P8, EIF2AK3-DT, RANBP2,
AC079354.3, CTDSP1, DSTN, LINC00656, NF2, PISD, CCDC174, GLB1, TMPPE, ATXN7, NXPE3, AC093010.2, AC026341.1, MBD4, IFT122, TMCC1, ATP2C1, ABCC5-AS1, RHOH, AC112253.1, NIPBL-DT, DAB2, ENSG00000289699, PFDN1, JARID2-AS1,
H4C8, ENSG00000289447, CD2AP, ENSG00000270761, FYN, ENSG00000196295, GARS1, ENSG00000280347, SND1, RNU1-58P, NOS3, CHPF2, BNIP3L, RNU6ATAC32P, NBN, ENSG00000253111, MIR1207, RNU6-559P, RIGI, SPINK4, ENG, NTNG2, GEMIN8, ZNF81, PITHD1,
RN7SL371P, GPSM2, RPRD2, AQP10, SHC1, EFNA4, EFNA4-EFNA3, PRCC, POGK, PPP1R12B, TGFB2, ENSG00000232480, TTC13, ARV1, SMYD3, LOC105376387, ITGB1-DT, HHEX, KIAA1549L, MIR4487, AP000769.2, AP005436.3, ENSG00000270689, AC004803.1, PTMS,
ART4, INTS13, CAPRIN2, LINC00941, AC010198.1, ACVRL1, GIHCG, ENSG00000260992, RN7SL2, AL627171.1, ENSG00000282885, VIPAS39, SNAP23, PSMA4, AC010333.3, CMIP, SPECC1, PLXDC1, MBTD1, UNC13D, ENSG00000279572, HMG20B, SPHK2, RPL18, PIH1D1,
RN7SKP168, CIMIP6, RGPD8, RNU4ATAC, ENSG00000265451, H3P9, XRCC5, EIF2S2, PPP1R16B, OSER1, OSER1-DT, ENSG00000236352, SAMSN1-AS1, MRTFA, NAGA, Z99716.2, CMTM6, LRRFIP2, ALAS1, ACAD9, PCCB, HES1, ENSG00000289385, TXK, LIN54,
SNHG8, SNORA24, SPCS3, ENSG00000289149, LINC01332, GRK6, ENSG00000232947, H4C5, H3C9P, ENSG00000290009, LINC02569, PI16, RN7SK, ZNF292, LOC124901355, LOC105375170, ENSG00000004866, TRIQK, SLEAR, AP001208.1, LINC00964, LOC105375743, TRIB1, MIR1205, EGFL7,
ENSG00000289245, CD99L2, ENSG00000232725, SZRD1, ELOA-AS1, RBBP4, TSLIG1, MNMIP1, STK40, ENSG00000230138, AL353771.1, DDX20, LOC101928718, IGSF3, CKS1B, FDPS, LMNA, CENPL, DARS2, GLRX2, TMCC2, LOC124900428, UTP25, RPS6KC1, DRC8,
PSAP, PRXL2A, AC025947.1, ENSG00000289518, CAT, WDR74, RNU2-2, ENSG00000260877, NAALAD2, ENSG00000288789, ENSG00000270578, HMBS, CBL, CACNA2D4, AC005342.2, CREBL2, C2CD5, ENSG00000250166, FAR2-AS1, FGD4, LIMA1, NFE2, LGR5, LINC02392, CHPT1,
TNFRSF19, STARD13, SMIM2-AS1, ENSG00000225579, OSGEP, APEX1, TRAJ41, SCFD1, DHRS7, MIR4706, RPAP1, DAPK2, AC100830.3, ENSG00000260430, QPRT, CD2BP2, ENSG00000260219, ENSG00000245694, VPS9D1, DRC4, ENSG00000262810, AC084167.1, EPN2-AS1, AC104984.3, ENSG00000277511,
AC022903.1, AC100793.4, MIR4729, RPL17P41, FDXR, DLGAP1-AS6, GATA6, DPP9, EVI5L, CERS4, ICAM4-AS1, FKBP8, ZNF737, KMT5C, AC020922.4, RSAD2, CMPK2, ID2-AS1, AC013472.2, AC013403.2, SOS1, SMANTIS, CD8A, LIMS1-AS1, ZC3H8,
AC012508.1, AC012508.2, PLEKHB2, ENSG00000233766, ENSG00000225216, ASIC4, CPXM1, HAO1, AURKA, CSTF1, MIR155, LOC105372802, AF129408.1, BCL2L13, TXNRD2, GRAP2, MIR4766, KLHDC7B, NKIRAS1, MITF, ACAD9-DT, ENSG00000250129, ADD1, AASDH, ENSG00000269921,
ENAM-AS1, ADAMTS3, TUBAP10, C4orf46, ETFDH, NAF1, AC084871.1, AC008875.1, IQGAP2, CCNH, ENSG00000285190, PJA2, H4C3, H4C4, ENSG00000231150, CRISP1, GSTA4, RNY3P11, LOC124901407, LOC102723690, RNU6-813P, MTRF1L, RPS6KA2, ARL4A, CBLL1,
CBLL1-AS1, AGAP3, RNU6-842P, DLC1, CSGALNACT1, LAPTM4B, HEMGN, ACE2, HDAC6, MIR223, PRXL2B, ENSG00000289610, ZSWIM5, ENSG00000290081, JUN, ENSG00000290013, SLC44A3-AS1, TMIGD3, ADORA3, LINC02772, IFI16, LINC01133, NDUFS2, PBX1-AS1, CD247,
RNPEP, ELF3, PTPN7, MDM4, LINC02817, COA6, COA6-AS1, ENSG00000289920, CACNB2, HK1, PPA1, ENSG00000237139, RNA5SP324, OLMALINC, ENSG00000289301, RPS15AP29, TRIM5, TRIM22, NAV2-AS3, ENSG00000289526, TSPAN18, FTH1, ENSG00000279491, PLAAT5, ENSG00000290057,
SYTL2, ENSG00000279454, AMOTL1, ATM, HYOU1, M6PR, AEBP2, KRAS, ENSG00000290042, PFKM, USP15, MIR6125, GNS, ENSG00000256083, LINC02420, ENSG00000257512, SLC25A3, FBXW8, ENSG00000225039, TSC22D1, ENSG00000225727, LCP1, TRAV31, ENSG00000288928, RGS6,
AF111167.1, DIO2, DIO2-AS1, STON2, SLC12A6, ENSG00000175779, EPB42, TRIM69, ENSG00000259709, ENSG00000259286, CHRNA5, ISG20, GDPGP1, CIB1, ENSG00000284626, ZC3H7A, SNX29, NPIPB2, POLR3E, TGFB1I1, LINC02128, AC018552.3, CTCF, LOC100505942, LINC02139,
GSE1, ENSG00000289423, RHOT1, LNCMB1, LOC105371773, Y_RNA, MARCHF10-AS1, JMJD6, METTL23, SEC14L1, LOC124904242, GAREM1, LOC112268208, MAPRE2, NEDD4L, CD226, SLC39A3, ENSG00000267001, YJU2, ENSG00000280247, RFX1, AC022098.4, TECR, DNAJB1, MIR639,
AP1M1, AC020911.3, ZNF850, QPCTL, SNRPD2, ZNF616, NBAS, NCOA1, ENSG00000288948, IL33R, IL18RAP, ENSG00000231747, ENSG00000228236, DHRS9, C2orf66, CASP10, DNAJB2, ENSG00000289157, SNPH, BCL2L1, SNAP23P1, RIPOR3, LOC105372738, ENSG00000233236, GP1BB,
PRR5, FANCD2, GHRL, MAPKAPK3, CCDC137P1, PROS1, ARL13B, CEP97, ENSG00000214283, AC073288.2, ST6GAL1, SENP5, ENSG00000289446, DCAF16, RNU6-652P, LRBA, ENSG00000290017, WWC2-AS1, AC093523.1, S100Z, COX7C, CAST, PRRC1, ENSG00000274934, ENSG00000275646,
ENSG00000277524, SYNPO, ZBED8, ENSG00000290019, UIMC1, PHACTR1, LOC100130357, LOC124900228, AL033519.5, MAPK14, Z95118.2, ENSG00000226149, LOC124901426, FASTKD4, CHCHD2, GTF2I, FIS1, NAPEPLD, LSMEM1, ENSG00000224897, STAU2, ZC2HC1A, ENSG00000286675, CA1, LINC02845,
ENSG00000253633, MYC, CYRIB, PTK2, AL133410.1, AL590705.1, CTNNAL1, SH2D3C, NOTCH1, CLCN4, RNU6-800P, ENSG00000288856, MIR223HG, ITM2A, CHM, LOC124903871, DDOST, UBXN11, CD52, SNHG12, TAF12, TRIT1, ERMAP, UROD, SYDE2,
LAMTOR5-AS1, TENT5C, TENT5C-DT, ACP6, PBX1, TBX19, ASPM, USP6NL, AC022537.1, LIPA, ENSG00000224289, NT5C2, AP2A2, NUCB2, YPEL4, CLP1, ENSG00000254601, LRRC51, LINC02728, DLG2, CASP4, SC5D, RN7SL778P, RAD52, GDF3,
AICDA, EPS8, ENSG00000233381, PCED1B-AS1, CS, STAT6, LINC02391, SOCS2, SOCS2-AS1, AC089983.2, SSH1, AC125603.3, PSMD9, ENSG00000256950, AC069503.4, ELF1, LINC00563, ENSG00000289878, ENSG00000289887, CCNB1IP1, PSMC6, MIR4308, TMEM229B, ENTPD5, ENSG00000259161,
ENSG00000259720, ENSG00000259595, ZNF609, THSD4, PPCDC, NR2F2-AS1, RBBP6, RABEP2, SPN, MT2A, LOC100420066, LINC01572, AC009054.2, ENSG00000279040, P2RX1, SHBG, ELAC2, AC104984.1, AC005828.3, AC005828.4, AP001178.3, VAPA, AC006238.1, TNFSF9, KLF1,
MRPL34, GDF15, COPE, DDX49, RFXANK, BORCS8, HPN, IGFL4, ZNF419, ENSG00000268107, ENSG00000290100, AC093159.1, IL1R1, TMEM87B, EN1, IWS1, ACVR1, TFPI, RNU6-169P, MPP4, ALS2, CAB39, AL034548.1, FAM110A, ENSG00000252096,
TMX4, ENSG00000229766, ABALON, DYNLRB1, EPB41L1, MROH8, RPN2, AL109614.1, LINC01270, CASS4, DOP1B, COL6A1, TFIP11, TFIP11-DT, ENSG00000289846, ENSG00000288777, CIMIP4, LINC01315, AL008636.1, RPL15, CCR4, VILL, RPL7AP83, PTPRG, SLC25A26,
SEMA5B, ARMC8, AC117383.1, TM4SF1, TM4SF1-AS1, MECOM, AC092953.2, KLHL6, ABCF3, NAA50P2, STIM2, STIM2-AS1, SRD5A3-AS1, TMPRSS11F, SEC31A, ENSG00000249262, METAP1, AC093766.1, ENSG00000290022, ENSG00000250984, CCDC112, ENSG00000249494, DMXL1, LINC02863, IL9,
SMAD5, KIAA1191, H2BC5, ZSCAN31, ENSG00000289467, ENSG00000290051, RPL10A, SAYSD1, ENSG00000237947, REPS1, EZR, EZR-AS1, RNU6-218P, H2AZ2, IGFBP3, HUS1, CLDN4, GNAI1, HEPACAM2, TFR2, PNPLA8, GPR85, STMP1, MBOAT4, ENSG00000250684,
C9orf72, PIP5K1B, ENSG00000237529, MIR3153, ZNF169, LCNL1, ZFX, USP9X, GATA1, ARHGEF9, LOC128031833, HEPH, KIF1B, CDC42, ENSG00000229167, MRPS15, RPL21P25, TMEM59, ENSG00000237352, DBT, LRIF1, TXNIP, ARHGEF11, PPOX, ENSG00000290115,
RGS5-AS1, RABGAP1L, DHX9, ENSG00000287808, DDX59-AS1, TMEM9, SLC26A9, AL929091.1, LBR, MTR, RHOBTB1, LINC00845, AC067751.1, ENSG00000231471, Metazoa_SRP, GSTO1, TRIM6, PPFIBP2, AC013549.3, CD59, OR10Y1P, TMEM109, TMEM109-DT, FADD, AP002815.1,
BIRC3, REXO2, OR8F1P, ERC1, MGP, SOX5, ALG10B, LARP4, GDF11, MYL6, MYL6B-AS1, LINC02408, PTPRB, NAP1L1, LINC01619, ENSG00000257345, WASHC4, CORO1C, MAPKAPK5, MAPKAPK5-AS1, ENSG00000292259, ENSG00000257359, RNU4-2, ENSG00000236953, USP12,
ENSG00000230641, TOX4, RAB2B, TRAJ30, ENSG00000259003, ENSG00000259054, MRPL52, EMC9, STXBP6, RPL27P1, AL121852.1, ENSG00000214900, ENSG00000258740, HISLA, INF2, IGHV4-80, LOC105370777, MYO1E, SMAD3, CTSH, MCTP2, NR2F2, CHD9, SLC38A8, HIC1,
ATP2A3, PRPSAP2, ENSG00000289213, AC004702.1, KCNJ12, VTN, PNMT, MIR6884, HEXIM1, AC142472.1, ENSG00000249406, SRSF1, ENSG00000266086, ENSG00000279069, ENSG00000290039, PSMD12, MAP2K6, ENSG00000185168, YES1, ENSG00000277907, LINC01929, ENSG00000267736, ENSG00000289543, AC022146.2, ZNF414,
FBXL12, UBL5, ICAM4, ATG4D, ZNF823, CYP4F8, AC093072.1, AC008764.5, F2RL3, KCTD15, EID2, ZNF221, AC022154.1, AKT1S1, ENSG00000268957, ENSG00000269580, ZNF175, ENSG00000269388, LINC01530, ENSG00000279063, ZNF444, AC082651.4, MIR3681HG, ENSG00000290030, RNA5SP89,
SLC30A6, SLC30A6-DT, ERLEC1, ENSG00000115239, ENSG00000288932, LINC02245, PCYOX1, KDM3A, AC012307.1, RALB, ENSG00000213148, ENSG00000234663, FRZB, ENSG00000290089, AC005540.1, TNS1, TMBIM1, HTR2B, ARMC9, SIRPB3P, RN7SL555P, LINC01433, AL391095.3, TNNC2, ZMYND8,
ENSG00000286155, ATP6V1E1, RNA5SP493, LOC124900476, SNU13, LOC124906209, DHX30, CISH, ENSG00000280003, RFT1, MAGI1, GBE1, ENSG00000184220, MYLK, AC096992.2, PLSCR2, VEPH1, IFT80, SMC4, ENSG00000289233, RFC1, CHIC2, ENSG00000287534, CRACD, CXCL8,
THAP9, THAP9-AS1, AFF1, ENSG00000280059, MIR4276, ENSG00000250106, C9, IL6ST, IL6ST-DT, MCTP1, ATG12, AP3S1, ENSG00000230612, ARAP3, ENSG00000289478, MIR3142HG, DOK3, HNRNPH1, LINC01962, ENSG00000250222, SERPINB6, TGILR, ENSG00000279368, EDN1, ENSG00000287626,
ENSG00000272269, NUP153, SLC17A2, ENSG00000289117, ENSG00000291338, H3C5P, LOC101928743, ZNF322, TUBB, TREML2, ENSG00000227706, AL713998.4, CYB5R4, FOXO3, ENSG00000234117, ECHDC1, HBS1L, ENSG00000257065, ENSG00000276680, HYMAI, STXBP5-AS1, ZC3H12D, MIR1273C, SNX9-AS1, KDELR2,
BBS9, ENSG00000290065, ENSG00000290107, VOPP1, RABGEF1P1, ENSG00000279005, AC003988.1, AC002456.1, CAV2-DT, ENSG00000275359, ENSG00000277583, AC002465.2, ENSG00000274500, ENSG00000278055, MKRN1, TRBV13, KRABD3, PPP1R3B, STC1, AC137579.1, RDH10-AS1, PIP4P2, CPQ, AP002907.1, PCAT2,
LY6S-AS1, ENSG00000288876, ENSG00000288968, ENSG00000254483, SUGT1P4-STRA6LP, LOC124902229, GALNT12, DENND1A, AL136141.1, TBL1X, TAB3, PQBP1, TIMM17B, AL034397.2, UPRT, ENSG00000289870, CHCHD2P1, H6PD, KAZN, AL360012.1, RNU11, GMEB1, TMCO2, AL356379.2, CTPS1,
SCMH1, LINC01140, FNBP1L, MYBPHL, EPS8L3, AL360270.3, NUDT17, ENSG00000244619, DPM3, RHBG, SPTA1, RGS4, FMO9P, AL359962.3, ATP1B1, RGS16, ENSG00000233583, ZBTB41, ENSG00000290127, ENSG00000237379, PIK3C2B, RNA5SP75, LOC101927401, AL645465.1, ENSG00000235410,
RASSF4, TMEM72-AS1, AL353801.3, DNAJB12, KAT6B, LINC00856, ACTA2, FAS, ENSG00000275693, AL139120.1, SLC18A2, SLC18A2-AS1, AL731577.1, UROS, PTDSS2, TSPAN32, OR56B3P, WEE1, LINC02709, LINC00958, EHBP1L1, ENSG00000289339, ENSG00000290026, PPP6R3, NUMA1,
LRTOMT, ARRB1, ENSG00000255507, CTSC, ALKBH8, ZNF202, ENSG00000290080, B4GALNT3, CHD4, ENSG00000285238, U47924.1, ST8SIA1, AC009511.2, AC016957.2, ALG10, WNT10B, SLC11A2, SCAT2, ENSG00000289854, CD63, TSFM, TMCC3, LOC100287148, AC010205.1, GPN3,
FAM216A, ENSG00000257624, PRKAB1-AS1, RPS20P31, C12orf43, AC068790.3, ENSG00000273628, POMP, ENSG00000289569, INTS6-AS1, PCDH17, ABCC4, COL4A2-AS1, ZNF219, BAZ1A-AS1, SAMD4A, DAAM1, AC005280.1, SNX1, RNU5B-1, DENND4A, RPLP1, HEXA, HEXA-AS1, ENSG00000260729,
AC103876.1, SEMA4B, FURIN, FAM174B, ARRDC4, AQP8, MIR762HG, RUSF1, RUSF1-DT, ENSG00000275011, ALOXE3, KRABD2, MYO18A, KRT10-AS1, ITGA2B, FAM117A, AC015813.1, TRIM37, LOC124904039, AC005972.3, CYB561, AMZ2P1, AC097641.2, PRPSAP1, LINC00868,
SEPTIN9, ENSG00000279744, MYL12A, AP005329.3, TGIF1, ENSG00000263829, NOL4, AC104985.1, ENSG00000280406, ZNF397, AC091151.5, SIGLEC15, HDHD2, PLEKHJ1, SF3A2, MIR6789, TLE2, ENSG00000252408, ENSG00000289254, CREB3L3, PNPLA6, CLEC4GP1, ICAM5, EPOR, AC018761.3,
DCAF15, BST2, BISPR, CRTC1, ZNF146, ZNF565, AC243960.3, ENSG00000289298, TBC1D17, GP6, SHISA7, ENSG00000266907, SH3YL1, AC104794.4, VDAC1P13, AC092567.1, CEP68, RNU6-1216P, RNA5SP96, AC093675.1, AC092645.2, IL1RN, PSD4, ENSG00000288524, HNMT,
ZEB2, NOSTRIN, PJVK, PDE1A, STK17B, PIKFYVE, ABCB6, RNU6-107P, HJURP, SPAG4, ATP5PF, HLCS, HLCS-AS1, ERG, ENSG00000289404, ENSG00000205622, UBASH3A, ENSG00000289546, PEX26, AC016027.1, ENSG00000288683, CRYBB1, YWHAH-AS1, MIR3909, MIR6069,
IFT27, IL2RB, TEF, ENSG00000291078, VGLL4, RNU6-454P, RARB, VPS26BP1, RASSF1, RASSF1-AS1, CACNA1D, ABHD6, THOC7, LOC124906340, BFSP2-AS1, ENSG00000241592, KCNMB3, PARL, RPSAP31, ENSG00000283765, AC107294.1, AC107294.3, PIGG, ZNF721, UTP3,
ABCG2, HERC3, MGST2, ENSG00000201533, SAP30-DT, ACSL1, RAI14, ANXA2R, ANXA2R-AS1, HMGCR, SCAMP1, FAM151B, FAM151B-DT, MSH3, DHFR, ENSG00000250362, FABP5P5, ENSG00000271849, VTRNA2-1, Vault-3, SIL1, LOC102546299, CANX, LINC01011, TNF,
BRD2, SMIM29-AS1, RPL7P25, SRPK1, PGC, MTO1, ENSG00000279565, ATG5, ENSG00000287044, PKIB, TPD52L1, EPB41L2, ENSG00000236703, MYCT1, AL355297.2, GPR146, LOC107986763, TMEM106B, AC073333.1, CPVL, CHN2, MTURN, FLJ20712, SRI, CYP51A1,
ZNF789, CYP3A5, LOC105375448, RNA5SP239, ENSG00000275054, CREB3L2, AC099552.5, ENSG00000288985, DMTN, ENSG00000253483, ASH2L, ENSG00000279881, ENSG00000254119, LRP12, ANGPT1, EBAG9, DGAT1, AL162386.2, AL137017.1, ADAMTSL1, DNAJA1, AL161447.2, TEX10, CTPS2, UTS2,
ARHGEF19-AS1, RNU1-2, PIGV, NR0B2, ENSG00000229388, MIR4420, ENSG00000237329, ENSG00000288955, RNU5D-1, NASP, ENSG00000289407, ENSG00000225779, CPT2, MROH7, MROH7-TTC4, AL592431.1, TM2D1, ATG4C, ROR1-AS1, LEPR, LEPROT, PDE4B, DPYD-AS1, MIR7852, GNAI3,
ENSG00000290117, AL158847.1, RBM15, NHLH2, CD101-AS1, HSD3B1, CELF3, ASH1L, MSTO1, FCRL3-AS1, FCER1A, ENSG00000287040, FCGR2A, VAMP4, ENSG00000270711, ENSG00000228918, RNA5SP72, RGS2-AS1, NAV1, ADIPOR1, RNU5A-8P, ZNF678, ENSG00000228044, LNCATV, AL513303.1,
FBH1, AL355870.1, HNRNPF, ENSG00000230555, ENSG00000289092, SGPL1, ENSG00000289738, DDIT4-AS1, RPS2P36, LOC112268065, SFRP5, RPL7P35, RPS27P18, GVINP2, RPL23AP65, MIR6073, AC006299.1, PDHX, APIP, AC090559.2, MS4A3, AP000777.1, PLAAT3, BAD, GPR137,
SYVN1, B4GAT1, B4GAT1-DT, DHCR7-DT, ENSG00000289625, PRCP, RAB30, VSTM5, ENSG00000270868, BIRC2, ENSG00000288833, DYNC2H1, ESAM-AS1, ENSG00000289093, FLI1, WNT5B, SLC2A3, RNU7-60P, ERGIC2, AC009320.1, HDAC7, DHH-AS1, ACVR1B, KRT77, MAP3K12,
ZNF385A, AC079313.2, PSMC6P2, CPSF6, AC020656.2, RPL6P25, LINC02823, ENSG00000258271, IGF1, GTF2H3, EIF2B1, BRI3BP, ZNF26, TPTE2-AS1, ENSG00000288767, LPAR6, RPS4XP16, MIR4703, RNU7-88P, ITGBL1, ENSG00000279237, ARHGEF7, EGILA, ABHD4, AC243965.2,
SLC7A8, LOC112268136, ENSG00000258711, SLC38A6, CCDC196, ACTN1, SLC39A9, JDP2, AC007686.2, RNU6-835P, ZC3H14, TJP1, MAPKBP1, CCNDBP1, AC068724.1, LOC124903478, TIPE3, GNB5, AC090517.2, AC025271.4, ALDH1A2, USP3, DPP8, AC090181.2, ENSG00000260488,
TMC5-AS1, ERI2, GGA2, UBFD1, EARS2, SPMIP8, MBTPS1, ENSG00000260018, ENSG00000261471, BANP, TIMM22, MIR324, AC135178.4, ZNF18, AC004448.1, PIGS, ENSG00000265168, AC104564.5, CRLF3, AATF, MIR6779, CDK12, G6PC3, CCDC43, ENSG00000279879,
DBF4B, ITGB3, ENSG00000259753, KAT7, SNHG20, SCARNA16, MIR6516, ENSG00000280365, ME2, BCL2, AC012615.5, RAD23A, LOC124904642, PLVAP, ERVE-5, AC008738.2, FXYD3, ZNF850-DT, SIPA1L3, BLVRB, TMEM91, CEACAM21, AC243960.1, RPS19, SYMPK,
MYPOP, SAE1, CD33, ZNF880, NCR1, ENSG00000290023, GRHL1, MIR548S, ENSG00000223734, QPCT, PCBP1-AS1, AC062037.3, TSGA10, NPHP1, MAP3K2, WDR33, ENSG00000289374, LYPD6B, MMADHC-DT, SCN9A, RAPGEF4, NFE2L2, ASNSD1, ASDURF, ENSG00000286165,
NEMP2, NEMP2-DT, IDH1, ARPC2, GMPPA, RHBDD1, ZNF341, HNF4A, STK4, HEMK2, TSPEAR, ADARB1, AC007731.3, LHFPL7, DDX17, TNRC6B, CYB5R3, ENSG00000197182, SAP18P3, ENSG00000289279, ABHD5, NBEAL2, SHISA5, NFKBIZ, TMEM39A,
UBA5, CPA3, MME, RSRC1, AC069213.1, TNK2, ENSG00000224614, TFRC, LOC100422637, CLNK, ADGRA3, RELL1, TMEM156, NMU, COX18, CCNI, ENSG00000289496, ANXA3, LOC105377329, ENSG00000250496, ENSG00000248161, BBS7, BBS7-DT, NUDT6, SPRY1,
LOC105377411, HHIP-AS1, ENSG00000287642, CDKN2AIP, LOC124900931, TARS1, ENSG00000249572, ENSG00000250629, FYB1, TNPO1, AC008972.1, SLF1, KIAA0825, IK, MIR3655, NR3C1, ANXA6, AC008641.1, ENSG00000247699, UBTD2, AC008429.3, CPLX2, ENSG00000279821, MIR4638, WRNIP1,
GCNT2, TMEM14B, TMEM14B-DT, ENSG00000272162, ADTRP, RNF182, ENSG00000216364, LOC105374971, H3C12, ZNF165, LOC105375070, RHAG, SNORD50B, SLC60A2, SLC60A2-DT, LINC01013, LOC124901405, TNFAIP3, ENSG00000229017, STX11, AL138916.2, LRP11-AS1, MIR4466, GNA12, ENSG00000224669,
CLIP2, ENSG00000287815, PPP1R9A, GAL3ST4, ENSG00000228393, TFEC, ST7-OT4, ASZ1, AASS, ENSG00000234418, STRIP2, ENSG00000271414, ENSG00000270729, OR2Q1P, MIR4659B, ENSG00000248538, ENSG00000270255, ENSG00000289461, SLC25A37, PPP2R2A, ELP3, TTI2, SNORD13, ANK1, ENSG00000289514,
POMK, MTFR1, PKHD1L1, LOC101927588, ENSG00000289906, MIR6850, ENSG00000255530, CNTLN, ENSG00000279489, PCA3, IDNK, AL158071.5, MIR1302-8, RN7SL75P, RNU6-1039P, STOM, LOC102723324, RBM18, MRRF, AIF1L, ENSG00000272679, KCND1, IGBP1, OGT, ENSG00000241743,
PHF6, FHL1, ENSG00000225400, AL683813.1, GAB3, IL9R, RNU1-1, AL137802.2, ENSG00000285853, AL020996.3, EYA3, SNORA44, SNORA16A, MTMR9LP, THRAP3, CSF3R, PPT1, PPIH, YBX1, ENSG00000285728, ENSG00000291138, AL162430.2, EPS15-AS1, TCEANC2, MIR4781,
AL592431.2, ENSG00000248458, ZNF326, DPH5, DPH5-DT, TMEM167B, TMEM167B-DT, RBM15-AS1, LOC124904613, CHD1L, HAX1, AL353807.2, PEX19, AL592295.4, AL592295.5, DDR2, RPL4P3, AL355482.2, AL445228.1, GS1-204I12.4, RGS18, ENSG00000228687, LOC124904478, MIR205HG, RD3,
NEK2-DT, CENPF, BROX, AIDA, LOC101927143, PARP1, RPS18P3, CCSAP, ENSG00000224407, WDR37, ENSG00000287023, ITGA8, AIFM1P1, ABI1, CREM, MIR607, SLF2, LINC01514, STN1, NHLRC2, DCLRE1A, ENSG00000279796, BAG3, ENSG00000285498, TRIM6-TRIM34,
COX6CP5, LOC124902629, ENSG00000289919, PIK3C2A, ENSG00000256464, MRGPRX2, CELF1, CNOT12, LPXN, UQCC3, GNG3, BSCL2, POLR2G, SLC25A45, NEAT1, ENSG00000290061, AP003419.2, ENSG00000280269, OR2AT4, ENSG00000284722, SESN3, MTMR2, DCUN1D5, CRYAB, AP002755.1,
SIDT2, CEP164, AP000892.1, DPAGT1, DRC12, MIR100HG, ENSG00000289936, ZBTB44, AC005293.1, CD9, MIR141, CCDC91, AC022364.1, PPIAP44, AMIGO2, ENSG00000257906, AC004241.4, SENP1, ENSG00000258017, KRT80, MIR148B, ORMDL2, SARNP, AC034102.8, CDK4,
CTDSP2, AC078777.1, LOC124902964, OSBPL8, ENSG00000257526, TMTC3, CEP290, LOC124903074, RPL9P24, HSP90B1, TTC41P, TXNRD1-AS1, AC078874.1, ENSG00000286220, ENSG00000290863, RNF34, RNU4-9P, ENSG00000279025, RNY4P14, ENSG00000277831, ZC3H13, CPB2-AS1, LINC01198, TRAJ61, TRAJ24,
TRAJ23, AJUBA, SRP54, ENSG00000258704, AL121790.2, DMAC2L, ENSG00000258537, GNG2, DDHD1, DDHD1-DT, BMP4, PPM1A, HIF1A, PPP2R5E, AL355076.2, AC004828.1, AHSA1, VRK1, TRAF3, GABRB3, GOLGA8A, CCDC9B, PLA2G4F, UBR1, PDCD7,
POLG, POLG-DT, MESP2, ENSG00000257060, AC012409.4, TTC23, PIGQ, NHLRC4, AC007220.2, LYRM1, DCUN1D3, RNY1P10, LOC112694756, ZNF771, BRD7, CX3CL1, CBFB, AC020978.4, AC009127.1, RFWD3, PKD1L2, AC099524.1, ENSG00000289733, SLC7A5, NXN,
RILP, TNFSF12, TNFSF12-TNFSF13, SAT2, ENSG00000288993, NDEL1, GAS7, PMP22, LOC124903931, ENSG00000279660, AKAP10, MRM1, ATP6V0A1, AC067852.3, AC005920.1, AC005920.3, USP32, PPM1D, VCF1, MTNAP1, ENSG00000228007, H3-3B, TMC6, PCYT2, RNU6-316P,
RBBP8, AC090912.1, MIR4741, ELP2, SLC39A6, AC064801.1, AC021594.2, TRIP10, ENSG00000267082, ZNF441, PALM3, HACL2, ENSG00000269243, MAP1S, ISYNA1, UBA2, ZNF529, ZNF529-AS1, RASGRP4, HNRNPL, FBL, EGLN2, TOMM40, ENSG00000267282, MARK4,
ENSG00000278999, SIGLECL1, ZNF766, HMGN1P32, DNAAF3-AS1, ZNF8-ERVK3-1, ZNF8-DT, ZNF8, ERVK3-1, ZNF446, AC012313.7, TTC32, ENSG00000271991, SPATA31H1, ZNF512, ENSG00000259080, EIF2AK2, PIGF, AC073283.2, ENSG00000288986, LINC01800, SNRPG, AC007881.2, MGAT4A, ENSG00000226034,
MIR6888, AC008063.2, GRB14, METTL5, CDCA7, SP3, AC079305.1, OSBPL6, MIR4437, ENSG00000289389, OSGEPL1, OSGEPL1-AS1, MFSD6, CAVIN2, CCDC150, INHA, OBSL1, LOC105373888, ENSG00000290086, AGAP1-IT1, FKBP1A, MIR6869, UBOX5, FASTKD5, RNF24,
HM13-AS1, MIR3646, ENSG00000289895, EEF1A2, ASMER1, MIR99AHG, RUNX1-AS1, RNU6-696P, SSR4P1, CECR2, P2RX6, ENSG00000284130, ZNRF3, SEC14L4, ENSG00000227813, APOBEC3C, ENSG00000284554, RANGAP1, TTLL1, LOC105377205, ENSG00000289169, ELP6, GNAI2, STAB1, LINC00870,
EPHA3, ZBTB20, IGSF11-AS1, NUDT16-DT, PLOD2, PLSCR4, AC093001.2, LINC00881, IQCJ-SCHIP1, MTND4LP10, ENSG00000242178, PLD1, TNFSF10, AC007953.1, KLF17P2, LOC124900179, GNPDA2, RUFY3, MAPK10, SLC39A8, UBE2D3, CISD2, GSTCD, LOC101929577, ARSJ,
ENSG00000248394, GYPE, MIR3945HG, AC116361.1, DAP, DAP-DT, C7, SELENOP, ARL15, ENSG00000288957, ANKRD55-AS1, LUCAT1, AC020900.1, CDC42SE2, ENSG00000280104, SMAD5-AS1, ENSG00000249689, NDUFA2, PCDHGA9, NDFIP1, PCYOX1L, ENSG00000253618, AC008676.1, LOC105377730, ATP6V0E1
